# central nervous system lymphoma

Organism: Homo sapiens
Source: Rat Genome Database disease ontology annotations
Evidence codes: IAGP association of genotype and phenotype; IMP mutant phenotype

A hematologic cancer that has material basis in lymphoma located in central nervous system.

Genes annotated directly (20):
- PIK3CA (phosphatidylinositol-4,5-bisphosphate 3-kinase catalytic subunit alpha): IAGP from ClinVar PMID:17376864
- CREBBP (CREB binding lysine acetyltransferase): IAGP from ClinVar PMID:27993330
- MYD88 (MYD88 innate immune signal transduction adaptor): IAGP from ClinVar PMID:27993330 | treatment, IAGP PMID:28619981
- EZH2 (enhancer of zeste 2 polycomb repressive complex 2 subunit): IAGP from ClinVar PMID:27993330
- MYC (MYC proto-oncogene, bHLH transcription factor): IAGP from ClinVar PMID:27993330
- KMT2D (lysine methyltransferase 2D): IAGP from ClinVar PMID:27993330
- SOCS1 (suppressor of cytokine signaling 1): IAGP from ClinVar PMID:27993330
- IRF4 (interferon regulatory factor 4): IAGP from ClinVar PMID:27993330
- BCL2 (BCL2 apoptosis regulator): IAGP from ClinVar PMID:27993330
- LRP1B (LDL receptor related protein 1B): IAGP from ClinVar PMID:27993330
- CD79B (CD79b molecule): IAGP from ClinVar PMID:11160144; IAGP from ClinVar PMID:27993330 | treatment, IAGP PMID:28619981
- NOTCH1 (notch receptor 1): IAGP from ClinVar PMID:27993330
- BRAF (B-Raf proto-oncogene, serine/threonine kinase): IAGP from ClinVar PMID:27993330
- PAX5 (paired box 5): IAGP from ClinVar PMID:27993330
- ETV6 (ETS variant transcription factor 6): IAGP from ClinVar PMID:27993330
- BTK (Bruton tyrosine kinase): ameliorates, IMP PMID:28552327
- IL10 (interleukin 10): IAGP PMID:22628023
- CARD11 (caspase recruitment domain family member 11): IAGP from ClinVar PMID:27993330
- PRDM1 (PR/SET domain 1): IAGP from ClinVar PMID:27993330
- PIM1 (Pim-1 proto-oncogene, serine/threonine kinase): IAGP from ClinVar PMID:27993330

Identifier: DOID:3234
Synonyms: microglioma; PCNSL; primary central nervous system lymphoma; primary CNS lymphoma
Parent terms: is a lymphoma; is a central nervous system hematologic cancer
